Organism: Homo sapiens
Source: miEAA, miRTarBase mature

microRNAs (1):
hsa-miR-335-5p

microRNA set: BPY2C
